Organism: Homo sapiens
Source: Rat Genome Database disease ontology annotations
Evidence codes: IAGP association of genotype and phenotype

Genes annotated directly (1):
- CLCN7 (Cl-/H+ antiporter 7): IAGP from OMIM; IAGP from ClinVar PMID:25741868; IAGP from ClinVar PMID:28492532

Disease: HYPOPIGMENTATION, ORGANOMEGALY, AND DELAYED MYELINATION AND DEVELOPMENT
A disease characterized by hypopigmented skin and hair with normally pigmented irides; organomegaly including enlargement of liver, kidney, and spleen; and delayed myelination on brain MRI accompanied by developmental delay in both gross and fine motor skills. Biopsy findings from skin and other organs are consistent with a lysosomal storage disorder.
Identifier: DOID:9004721
Synonyms: HOD
Parent terms: is a lysosomal storage disease; is a Hypopigmentation; is a Developmental Disabilities
